Gene list: regulation of kinase activity
Species: Homo sapiens
Database: Harmonizome dataset GO Biological Process Annotations 2015
Description: Any process that modulates the frequency, rate or extent of kinase activity, the catalysis of the transfer of a phosphate group, usually from ATP, to a substrate molecule. (Gene Ontology, GO_0043549)
Link: http://amigo.geneontology.org/amigo/term/GO:0043549
Set type: biological process

Genes (754):
ABI1, ABL1, ACADVL, ACE, ACSL1, ACVR2B, ADAM17, ADAM8, ADAM9, ADAR, ADARB1, ADCY1, ADCY2, ADCY3, ADCY4, ADCY5, ADCY6, ADCY7, ADCY8, ADCY9, ADCYAP1, ADD1, ADIPOQ, ADORA1, ADORA2B,
ADRA2A, ADRA2B, ADRA2C, ADRB2, AFAP1L2, AGT, AIDA, AJUBA, AKAP13, AKT1, AKT1S1, ALK, ALS2, AMBRA1, ANG, ANGPT1, ANGPT4, ANKRD54, APC, APLP2, APOE, APP, ARFGAP1, ASNS, ATF3,
ATF4, ATF6, ATP2B4, ATP6V0D1, AVPI1, AXIN1, BAD, BAK1, BAX, BCCIP, BIRC7, BLM, BMP2, BMP4, BMP7, BRAF, C1QTNF2, C5, C5AR1, CAB39, CACUL1, CALCA, CALR, CAMK1, CAMK2N1,
CAMK2N2, CAMKK2, CARD10, CARD14, CARTPT, CASP3, CAV1, CAV3, CBLC, CCDC88A, CCKBR, CCL19, CCL2, CCL21, CCL5, CCN1, CCNA1, CCNA2, CCNB1, CCNB2, CCNB3, CCNC, CCND1, CCND2, CCND3,
CCNE1, CCNE2, CCNG1, CCNH, CCNK, CCNL1, CCNL2, CCNQ, CCNT1, CCNT2, CCNY, CCNYL1, CCR7, CD24, CD300A, CD4, CD40, CD74, CD81, CDC25A, CDC25B, CDC25C, CDC37, CDC42, CDC6,
CDK1, CDK12, CDK4, CDK5, CDK5R1, CDK5R2, CDK5RAP1, CDK5RAP3, CDK7, CDKN1A, CDKN1B, CDKN1C, CDKN2A, CDKN2B, CDKN2C, CDKN2D, CDKN3, CEBPA, CEMIP, CENPE, CEP43, CHI3L1, CHORDC1, CHP1, CHRNA3,
CIB1, CIMAP3, CISH, CKS1B, CKS2, CLSPN, CLU, CNPPD1, COPS8, COX11, CRIPAK, CRIPTO, CRK, CRKL, CSF1, CSF1R, CSK, CSNK2B, CSPG4, CTDSP2, CUL7, CXCL10, CXCL8, CXCR4, CXXC1,
DAB1, DAB2, DAB2IP, DAXX, DBF4B, DBNDD2, DBNL, DCTN1, DDIT3, DDR2, DDX11, DEPTOR, DIRAS1, DIRAS2, DIRAS3, DLG1, DNAJA1, DNAJB11, DNAJB9, DNAJC3, DOK7, DRD2, DRD4, DSTYK, DUS2,
DUSP1, DUSP10, DUSP12, DUSP14, DUSP16, DUSP18, DUSP19, DUSP2, DUSP21, DUSP22, DUSP26, DUSP3, DUSP4, DUSP5, DUSP6, DUSP7, DUSP8, DUSP9, DVL1, DVL2, DVL3, DYNAP, ECT2, EDEM1, EDN1,
EDN3, EEF1A2, EFNA1, EGF, EGFR, EIF2AK2, EIF2AK3, EIF2S1, ELANE, ELP1, ELP3, ELP4, EMP2, EPGN, EPHA1, EPHA4, EPHA8, EPO, ERBB2, ERBB3, ERCC6, EREG, ERN1, ERP29, ERRFI1,
EXTL3, EZH2, F2R, FABP4, FAF1, FBXO7, FBXW7, FCER1A, FGF1, FGF10, FGF13, FGF16, FGF18, FGF2, FGFR1, FGFR3, FGR, FKBP14, FLT1, FLT3, FOXA2, FPR1, FRS2, FZD10, FZD4,
FZD5, FZD8, GAB1, GADD45A, GADD45B, GADD45G, GAS6, GBA1, GCG, GCKR, GFPT1, GH1, GHR, GHRL, GMFB, GMFG, GNAI2, GNAQ, GNG3, GOSR2, GPRC5B, GPS1, GPS2, GREM1, GRM1,
GRM4, GRM5, GSK3A, GSK3B, GSTP1, GTF2H1, GTPBP4, HACD3, HDGF, HERC5, HERPUD1, HEXIM1, HEXIM2, HGF, HGS, HHEX, HIPK3, HMGCR, HRAS, HSP90AB1, HSP90B1, HSPA2, HSPA5, HSPB1, HTR2A,
HTR2B, HYAL2, HYOU1, IBTK, IGF1R, IGF2, IGFBP1, IKBKG, IL1B, IL1RN, IL6, ILK, INCA1, INPP5K, INS, INSR, IQGAP1, IQGAP3, IRAK1, IRAK2, IRAK3, IRS1, IRS2, ITGA1, ITGB1BP1,
ITGB3, JAK2, JTB, KAT2B, KDELR3, KIDINS220, KIF14, KISS1R, KIT, KITLG, KLF4, KLHDC3, KRAS, LAMTOR2, LAT, LATS1, LATS2, LAX1, LCP2, LMNA, LPAR1, LPAR2, LPAR3, LRP5, LRP6,
LRP8, LRRK2, LTF, LYN, MACROH2A1, MADD, MAGED1, MAGI3, MALT1, MAP2K1, MAP2K2, MAP2K3, MAP2K4, MAP2K5, MAP2K6, MAP2K7, MAP3K1, MAP3K10, MAP3K11, MAP3K12, MAP3K13, MAP3K14, MAP3K15, MAP3K19, MAP3K2,
MAP3K20, MAP3K21, MAP3K3, MAP3K4, MAP3K5, MAP3K6, MAP3K7, MAP3K8, MAP3K9, MAP4K1, MAP4K2, MAP4K5, MAPK1, MAPK10, MAPK11, MAPK14, MAPK3, MAPK8IP1, MAPK8IP3, MAPKAPK2, MAPKAPK3, MAPKAPK5, MAPRE3, MARK2, MAS1,
MBIP, MBTPS1, MBTPS2, MDFI, MDFIC, MEF2C, MEN1, MET, MIDN, MIF, MLLT1, MMD, MMD2, MNAT1, MOS, MRE11, MST1R, MT3, MTOR, MUC20, MUL1, MVP, MYDGF, MYOCD, NBN,
NCK1, NCK2, NCKAP1L, NEK1, NEK10, NEURL1, NF1, NF2, NGF, NHERF1, NKX3-1, NLRC5, NOD1, NOD2, NOX4, NPFFR2, NPM1, NPRL2, NR2F2, NRAS, NRG1, NRG3, NRK, NTF3, NTRK1,
NTRK3, NUP62, P2RX7, PAK1, PAK2, PAK3, PAQR3, PARK7, PARP16, PDCD10, PDCD4, PDE5A, PDE6G, PDE6H, PDGFA, PDGFB, PDGFC, PDGFRA, PDGFRB, PDIA5, PDIA6, PDPK1, PFKFB1, PFKFB2, PIK3CA,
PIK3CB, PIK3CG, PIK3IP1, PIK3R1, PIK3R2, PIK3R3, PIK3R5, PIK3R6, PILRB, PINK1, PKD1, PKD2, PKIA, PKIB, PKIG, PKMYT1, PKN1, PLA2G1B, PLCE1, PLCG1, PLK1, PPEF2, PPM1E, PPM1F, PPP1R1A,
PPP1R1B, PPP1R1C, PPP2CA, PPP2R1A, PPP2R3C, PPP2R5A, PPP2R5B, PRDX3, PREB, PRKAA1, PRKAB1, PRKAB2, PRKACA, PRKACB, PRKACG, PRKAG1, PRKAG2, PRKAR1A, PRKAR1B, PRKAR2A, PRKAR2B, PRKCA, PRKCD, PRKCZ, PRKN,
PRKRIP1, PRLR, PROK1, PROK2, PROX1, PRPSAP1, PSEN1, PSEN2, PSMD10, PSRC1, PTEN, PTK2, PTK2B, PTK6, PTPN1, PTPN11, PTPN6, PTPRC, PTPRJ, PXN, PYCARD, PYDC1, RAC1, RACK1, RAD50,
RAF1, RALB, RANBP2, RAP1A, RAP2B, RAP2C, RAPGEF1, RAPGEF2, RAPGEF3, RAPGEF4, RARA, RASGRP1, RB1, RBL1, RBL2, RELN, RGCC, RGS14, RGS2, RGS3, RGS4, RIPK1, RIPK2, RIPK3, RPS27A,
RPTOR, S100A12, S1PR2, SAA1, SASH1, SBK2, SDC4, SEC31A, SERP1, SERPINB3, SERTAD1, SESN2, SFN, SFRP1, SFRP2, SFRP5, SH3BP5, SHC1, SHC2, SIRT1, SLAMF8, SLC11A1, SLC27A1, SMG8, SMPD1,
SMYD3, SNCA, SNF8, SNX6, SNX9, SOCS1, SOCS2, SOCS3, SOCS4, SOCS5, SOCS6, SOCS7, SOD1, SORL1, SPAG9, SPDYA, SPRED1, SPRED2, SPRED3, SPRY1, SPRY2, SPRY4, SRC, SRCIN1, SRPRA,
SRPRB, SSR1, STIL, STK11, STK3, STK38, STK4, STRADA, STRADB, SYK, SYVN1, TAB1, TAB2, TAB3, TAF7, TAOK1, TAOK2, TAOK3, TARBP2, TATDN2, TEK, TENM1, TESC, TFAP4, TGFA,
TGFB1, TGFB2, TGFB3, TGFBR1, TGFBR2, THBS1, THY1, TLN1, TLR3, TLR4, TLR6, TLR9, TNF, TNFAIP3, TNFRSF10A, TNFRSF10B, TNFRSF11A, TNFRSF4, TNFSF11, TNFSF15, TNIK, TNXB, TOM1L1, TP73, TPD52L1,
TPP1, TPX2, TRAF2, TRAF4, TRAF6, TRAF7, TRIB1, TRIB2, TRIB3, TRIM27, TRPT1, TSC1, TSC2, TSG101, TSPYL2, TTN, TXN, UBA52, UBASH3B, UBB, UBC, UCHL1, UCN, UNC119, VAC14,
VANGL2, VAPB, VAV2, VAV3, VEGFA, VLDLR, WEE2, WFS1, WIPI1, WNK1, WNT11, WNT3A, WNT5A, WNT7B, WWTR1, XBP1, YIF1A, YWHAB, YWHAG, ZBTB17, ZEB2, ZFP91, ZFYVE28, ZGPAT, ZNF16,
ZNF622, ZNF675, ZP3, ZP4
